Organism: Homo sapiens
Source: Human Reference Atlas ASCT+B tables
Organ: allen brain
References: Siletti, Kimberly et al. 2022. "Transcriptomic diversity of cell types across the adult human brain." bioRxiv. https://doi.org/10.1101/2022.10.12.511898; https://doi.org/10.1101/2022.10.12.511898

Gene markers (4):
EYA4 CTD-2533K21.4 CALB1 PENK

Cell type: MGE_243, allen brain
Located in: cerebral cortex
